Organism: Homo sapiens
Source: miEAA, NPInter precursor

microRNAs (2):
hsa-mir-196a-2, hsa-mir-6838

microRNA set: TMEM208
